# PMC6473842 F2

Organism: Homo sapiens
Source: Enrichr library PFOCR Pathways 2023
Set type: genes read from a pathway figure of a published paper
Resource: https://pfocr.wikipathways.org/

Genes (28):
DUSP6, SMO, PTCH1, FGFR2, ETV5, BMPR2, ZNRF3, PTCH2, LRP5, LGR4, SHH, WNT1, PITX3, FGF8, RSPO2, GLI2, FGFR3, GLI1, FZD3, FGFR1, LMX1A, NOG, ETV4, LRP6, PBX1,
BDNF, LGR5, DKK3

Study: PMC6473842
